negative regulation of retinal cell programmed cell death
Mus musculus, Gene Ontology annotations

Any process that stops, prevents, or reduces the frequency, rate or extent of programmed cell death that occurs in the retina.

Identifier: GO:0046671
Synonyms: down regulation of retinal programmed cell death; down-regulation of retinal programmed cell death; downregulation of retinal programmed cell death; negative regulation of retinal programmed cell death
Parent terms: is a negative regulation of programmed cell death; is a regulation of retinal cell programmed cell death; is a negative regulation of developmental process
Regulates: negatively regulates retinal cell programmed cell death
Aspect: biological process
Evidence codes: IMP mutant phenotype

Genes annotated directly (3):
- Bcl2 (B cell leukemia/lymphoma 2): acts upstream of or within, IMP (negatively regulates retinal cell programmed cell death) PMID:10321489
- Bhlhe23 (basic helix-loop-helix family, member e23): acts upstream of or within, IMP (negatively regulates retinal cell programmed cell death) PMID:15363390
- Tmem215 (transmembrane protein 215): acts upstream of or within, IMP (occurs in endothelial cell) PMID:30370660
